Organism: Homo sapiens
Source: Harmonizome dataset DGIdb Drug Targets 2026
Set type: drug
Association: protein-drug associations by data aggregation and curation
Measurement: association by data aggregation

Genes (7):
RARG ALOX15B MAPK1 HSD17B10 MAPT TP53 CYP3A4

Set: AHPN
Link: https://dgidb.org/results?searchType=drug&searchTerms=AHPN
